# Tissue expression cluster 62: Skeletal muscle - Muscle contraction

Organism: Homo sapiens
Source: Human Protein Atlas

Genes (74):
- ACTN2 (actinin alpha 2)
- ANO5 (anoctamin 5)
- ASB11 (ankyrin repeat and SOCS box containing 11)
- ASB15 (ankyrin repeat and SOCS box containing 15)
- ATP2A2 (ATPase sarcoplasmic/endoplasmic reticulum Ca2+ transporting 2)
- C19orf47 (chromosome 19 open reading frame 47)
- C1QTNF9 (C1q and TNF related 9)
- CCDC9B (coiled-coil domain containing 9B)
- CFL2 (cofilin 2)
- CHCHD3 (coiled-coil-helix-coiled-coil-helix domain containing 3)
- CLIC5 (CLIC family member 5)
- COX6A2 (cytochrome c oxidase subunit 6A2)
- COX7A1 (cytochrome c oxidase subunit 7A1)
- DAPK2 (death associated protein kinase 2)
- DHRS7C (dehydrogenase/reductase 7C)
- DOK5 (docking protein 5)
- FAM240C (family with sequence similarity 240 member C)
- FBXO40 (F-box protein 40)
- FNDC5 (fibronectin type III domain containing 5)
- FSD2 (fibronectin type III and SPRY domain containing 2)
- GDPGP1 (GDP-D-glucose phosphorylase 1)
- GRIP2 (glutamate receptor interacting protein 2)
- GYS1 (glycogen synthase 1)
- HOMER1 (homer scaffold protein 1)
- IDH2 (isocitrate dehydrogenase (NADP(+)) 2)
- KLHL31 (kelch like family member 31)
- KY (kyphoscoliosis peptidase)
- LDB3 (LIM domain binding 3)
- LIMCH1 (LIM and calponin homology domains 1)
- LRRC14B (leucine rich repeat containing 14B)
- LRRC39 (leucine rich repeat containing 39)
- MB (myoglobin)
- MYH7 (myosin heavy chain 7)
- MYO18B (myosin XVIIIB)
- MYOM1 (myomesin 1)
- MYOM3 (myomesin 3)
- NATD1 (N-acetyltransferase domain containing 1)
- NDUFB10 (NADH:ubiquinone oxidoreductase subunit B10)
- NDUFC1 (NADH:ubiquinone oxidoreductase subunit C1)
- NIPSNAP2 (nipsnap homolog 2)
- PARVB (parvin beta)
- PDE4C (phosphodiesterase 4C)
- PDE4DIP (phosphodiesterase 4D interacting protein)
- PDHX (pyruvate dehydrogenase complex component X)
- PDLIM5 (PDZ and LIM domain 5)
- PEBP4 (phosphatidylethanolamine binding protein 4)
- PGAM2 (phosphoglycerate mutase 2)
- PLPP7 (phospholipid phosphatase 7 (inactive))
- PPP1R3A (protein phosphatase 1 regulatory subunit 3A)
- PPP1R3D (protein phosphatase 1 regulatory subunit 3D)
- PPP2R3A (protein phosphatase 2 regulatory subunit B''alpha)
- PRKN (parkin RBR E3 ubiquitin protein ligase)
- RBM18 (RNA binding motif protein 18)
- RBM24 (RNA binding motif protein 24)
- RRAGD (Ras related GTP binding D)
- SCN4B (sodium voltage-gated channel beta subunit 4)
- SMCO1 (single-pass membrane protein with coiled-coil domains 1)
- SMYD1 (SET and MYND domain containing 1)
- SPAG7 (sperm associated antigen 7)
- SRL (sarcalumenin)
- STYXL2 (serine/threonine/tyrosine interacting like 2)
- SUCLA2 (succinate-CoA ligase ADP-forming subunit beta)
- TACC2 (transforming acidic coiled-coil containing protein 2)
- TCAP (titin-cap)
- TMEM143 (transmembrane protein 143)
- TNNC1 (troponin C1, slow skeletal and cardiac type)
- TRAK1 (trafficking kinesin protein 1)
- TUBA8 (tubulin alpha 8)
- UNC45B (unc-45 myosin chaperone B)
- VDAC3 (voltage dependent anion channel 3)
- WDR62 (WD repeat domain 62)
- WNK2 (WNK lysine deficient protein kinase 2)
- ZNF106 (zinc finger protein 106)
- ZNF41 (zinc finger protein 41)
